# positive regulation of calcium ion import into sarcoplasmic reticulum

Organism: Rattus norvegicus
Source: Gene Ontology annotations
Aspect: biological process
Evidence codes: ISS sequence or structural similarity

Any process that activates or increases the frequency, rate or extent of calcium ion import into sarcoplasmic reticulum.

Genes annotated directly (1):
- Atp2a1 (ATPase sarcoplasmic/endoplasmic reticulum Ca2+ transporting 1): involved in, ISS

Identifier: GO:1902082
Synonyms: up regulation of calcium ion import into sarcoplasmic reticulum; up-regulation of calcium ion import into sarcoplasmic reticulum; upregulation of calcium ion import into sarcoplasmic reticulum
Parent terms: is a positive regulation of intracellular transport; is a positive regulation of calcium ion transport; is a regulation of calcium ion import into sarcoplasmic reticulum
Regulates: positively regulates calcium ion import into sarcoplasmic reticulum
